Organism: Macaca mulatta
Source: Gene Ontology annotations
Aspect: molecular function
Evidence codes: IBA biological aspect of ancestor; IEA electronic annotation

Genes annotated directly (3):
- TNNC1: enables, IEA
- TNNI2: enables, IEA
- TNNT1: enables, IBA

GO term: troponin T binding
Binding to troponin T, the tropomyosin-binding subunit of the troponin complex.
Identifier: GO:0031014
Parent terms: is a cytoskeletal protein binding
